Relations of Homo sapiens WHRN in MSigDB transcription factor motif sets, through Pathway Commons

WHRN has its expression controlled by ETS2; RFX1; SP1; TP53; VSX1.